# ZNF319 (zinc finger protein 319)

Organism: Homo sapiens
Source: ChEA3 tissue library, retina
Content: genes co-expressed with the factor in samples of this tissue

Co-expressed genes (300):
AKT1, RNF40, ZBTB45, RAB11FIP3, PEF1, FBXL9P, BTBD2, NPRL3, SGTA, MED16, LAMTOR1, RUSF1, CUEDC2, MRPL28, GET3, URM1, HSPBP1, VPS9D1, MLST8, PIGQ, SPPL2B, ZDHHC1, NSMF, ARMC5, CDIPT,
RFX1, NUBP1, PRR22, KDM8, SNX17, SCYL1, MIEN1, CES2, USF2, ZNF784, PPDPF, SHISA4, SPHK2, ARFIP2, DEXI, BCKDK, TMEM115, JOSD2, MLLT1, TADA3, YIF1B, OTUB1, WDR18, TMEM219, CHMP6,
BCAP31, TSR3, SLC35B2, TIMM13, SLC39A13, TMEM187, SLC35A4, STX5, WDR24, ZNF574, COPE, BET1L, TBC1D10B, RNH1, RBM42, TBL3, MIF4GD, TAF10, TMEM129, CD81, SNAPC2, RAB1B, RNF26, UBN1, NCOR2,
CDPF1, PTPN23, EMD, DCAF15, MAP1S, ELOB, SAMD10, ZNF205, ZNF358, MEPCE, TMUB2, SH2B1, ASMTL, LMF1, SLC25A6, ZNF579, TMEM143, ACTN4P1, RAB11B, FAM234A, RARA, GPR137, SF3A2, MPDU1, SLC25A11,
CIAO3, AC112497.1, HLA-H, BORCS8-MEF2B, PRKCSH, RIC8A, FGFRL1, CIC, MUL1, ZNF777, GPAA1, CA5BP1, ZNF768, ABCB8, BAHD1, XKR8, GAMT, CLPTM1, FBRS, SIRT6, EHD3, GIT1, METTL26, MIEF2, LYPLA2,
CREB3, WDR83OS, PRAF2, ZNF524, SLC10A3, VPS25, SMPD1, RAB5C, HGS, TMEM208, B9D2, CHERP, FBXW9, FAAP100, R3HDM4, ANAPC2, METRN, UNC45A, SLX1B, RAB40C, RALY, SCRN2, PDK2, ALG1, PTPA,
SLC61A1, ZNF628, NRSN2, DEAF1, RFXANK, SLC9A8, MED25, TMED1, LENG1, NSMCE1, DNPEP, POLR2E, PSMB5, MRPL12, NFIX, PRR12, DYRK1B, FIZ1, VEGFB, TRAF7, NAT14, ISOC2, RPLP1, SCAND1, THTPA,
YIPF3, NDUFA11, LCMT1, MPND, RNF167, UBXN6, PARD6A, UBL7, BFAR, FHIP2B, RPL36, CCDC97, COMT, SCAMP4, TMEM86B, SUGP1, TCF25, POLRMTP1, CD2BP2, AP2S1, TCTN3, PCYT2, CCDC61, XAB2, TMEM184B,
FKBP8, RP11-343C2.11, TSC22D4, YIPF2, FIBP, SSNA1, CHST14, AP2M1, TXN2, CCDC22, SCAMP3, VAC14, CTDNEP1, LRFN3, ARL2, UQCR11, GORASP1, MRPL38, PACS1, RXRB, TSPAN17, PTDSS2, PI4K2A, C19orf25, AKR7A2,
TMEM222, TSPAN4, ZFPL1, GPS1, SELENOO, SPATA20, GRAMD1A, RANBP3, PIK3R2, PEMT, TMEM121, FDX2, ZNF837, NUCB1, LMF2, ZFPM1, B3GAT3, DDX49, MPV17L2, OBSL1, ATP13A1, METRNL, HEXIM2, ZNF629, TMEM11,
RHBDD3, GALE, SF3B5, COPS7A, ABHD17A, SLC35E4, PIP5K1C, RHBDD2, TMEM256, SETD1A, CHTF8, CHID1, ZNF668, TOLLIP, VPS18, SLC6A8, FZR1, GOT2, RAD23A, SRP14, INTS5, CTF1, STK16, INF2, PSMD8,
JMJD8, DOLK, NR1H2, FIS1, AURKAIP1, PSKH1, TMEM141, MCRIP2, COASY, GIPC1, MAPK3, SUMO3, BCAR1, EPHX1, BAD, MIGA2, DNAJB12, CNP, SUPT4H1, CD63, ADAM15, AP2A1, DGCR6L, LRRC41, NELFB
